Organism: Homo sapiens
Source: Probes & Drugs

Targets (5):
- AURKA (aurora kinase A): inhibitor
- CDK7 (cyclin dependent kinase 7): inhibitor
- MAPK1 (mitogen-activated protein kinase 1): inhibitor
- MAPK12 (mitogen-activated protein kinase 12): inhibitor
- PRKCQ (protein kinase C theta): inhibitor

Compound: Phosphonothreonine
